Ascl2 (achaete-scute family bHLH transcription factor 2)
Mus musculus, TransmiR v3, ChIP-seq

Level 1: binding at a predicted promoter (84):
mmu-let-7b, mmu-let-7c-2, mmu-mir-101c, mmu-mir-106b, mmu-mir-1191a, mmu-mir-12180, mmu-mir-12185, mmu-mir-12192, mmu-mir-12196, mmu-mir-12197, mmu-mir-12201, mmu-mir-12205, mmu-mir-1231, mmu-mir-1271, mmu-mir-138-2, mmu-mir-17, mmu-mir-18a, mmu-mir-1901, mmu-mir-1902, mmu-mir-1905, mmu-mir-1934, mmu-mir-1941, mmu-mir-1942, mmu-mir-1945, mmu-mir-1946b,
mmu-mir-1970c, mmu-mir-19a, mmu-mir-19b-1, mmu-mir-203b, mmu-mir-20a, mmu-mir-21a, mmu-mir-23b, mmu-mir-24-1, mmu-mir-25, mmu-mir-27b, mmu-mir-29a, mmu-mir-29b-1, mmu-mir-3057, mmu-mir-3059, mmu-mir-3083b, mmu-mir-3473c, mmu-mir-350, mmu-mir-3968, mmu-mir-484, mmu-mir-497b, mmu-mir-5104b, mmu-mir-5135, mmu-mir-5615-1, mmu-mir-5620, mmu-mir-5624,
mmu-mir-5627, mmu-mir-599, mmu-mir-6236, mmu-mir-6347, mmu-mir-6362, mmu-mir-6369, mmu-mir-688, mmu-mir-6929, mmu-mir-6930, mmu-mir-6933, mmu-mir-6939, mmu-mir-6947, mmu-mir-695, mmu-mir-6977, mmu-mir-7004, mmu-mir-7012, mmu-mir-7019, mmu-mir-7022, mmu-mir-7044, mmu-mir-7060, mmu-mir-7085, mmu-mir-7118, mmu-mir-7240, mmu-mir-762, mmu-mir-7656,
mmu-mir-7658, mmu-mir-7671, mmu-mir-7678, mmu-mir-8091, mmu-mir-8119, mmu-mir-8120, mmu-mir-875, mmu-mir-92a-1, mmu-mir-93

Level 2: binding at a promoter supported by high-throughput data (313):
mmu-mir-3077 mmu-mir-7119 mmu-mir-22 mmu-mir-501 mmu-mir-7041 mmu-mir-7664 mmu-mir-7082 mmu-mir-5616 mmu-mir-6948 mmu-mir-6987 mmu-mir-107 mmu-mir-6963 mmu-mir-26b mmu-mir-429 mmu-mir-6960 mmu-mir-6392 mmu-mir-7073 mmu-mir-7053 mmu-let-7f-1 mmu-mir-5131 mmu-mir-7116 mmu-mir-7089 mmu-mir-28a mmu-mir-194-1 mmu-mir-6976
mmu-mir-692-1 mmu-mir-5622 mmu-mir-1951 mmu-mir-1927 mmu-mir-664 mmu-mir-5130 mmu-mir-1929 mmu-mir-7674 mmu-mir-8093 mmu-mir-7087 mmu-mir-8097 mmu-mir-546 mmu-mir-7667 mmu-mir-3473a mmu-mir-1b mmu-mir-203 mmu-mir-6241 mmu-mir-6989 mmu-mir-6922 mmu-mir-6955 mmu-mir-6967-2 mmu-mir-7662 mmu-mir-7650 mmu-mir-5123 mmu-mir-6407
mmu-mir-7035 mmu-mir-7091 mmu-mir-103-2 mmu-mir-705 mmu-mir-3076 mmu-mir-188 mmu-mir-6403 mmu-mir-6998 mmu-mir-1192 mmu-mir-7031 mmu-mir-6345 mmu-mir-6967-1 mmu-mir-6905 mmu-mir-1949 mmu-mir-343 mmu-mir-3061 mmu-mir-7675 mmu-mir-6956 mmu-mir-181a-1 mmu-mir-130b mmu-mir-6913 mmu-mir-148a mmu-mir-6985 mmu-mir-1947 mmu-mir-6902
mmu-mir-7024 mmu-mir-697 mmu-mir-345 mmu-mir-7032 mmu-mir-6970 mmu-mir-7037 mmu-mir-425 mmu-mir-6900 mmu-mir-182 mmu-mir-26a-2 mmu-mir-1898 mmu-let-7d mmu-mir-5133 mmu-mir-8107 mmu-mir-7225 mmu-mir-6999 mmu-mir-7003 mmu-mir-181b-1 mmu-mir-7115 mmu-mir-3064 mmu-mir-6954 mmu-mir-6959 mmu-mir-6971 mmu-mir-6371 mmu-mir-7075
mmu-mir-6958 mmu-mir-3095 mmu-mir-7669 mmu-mir-148b mmu-mir-7030 mmu-mir-6952 mmu-mir-761 mmu-mir-5618 mmu-mir-7018 mmu-mir-5619 mmu-mir-6400 mmu-mir-719 mmu-mir-219b mmu-mir-5128 mmu-mir-200a mmu-mir-7682 mmu-mir-7237 mmu-mir-340 mmu-mir-207 mmu-mir-1892 mmu-mir-1843b mmu-mir-7048 mmu-mir-3082 mmu-mir-3109 mmu-mir-103-1
mmu-mir-6925 mmu-mir-96 mmu-mir-6399 mmu-mir-6920 mmu-mir-1894 mmu-mir-301a mmu-mir-215 mmu-mir-1291 mmu-mir-6928 mmu-let-7f-2 mmu-mir-3572 mmu-mir-3113 mmu-mir-7067 mmu-mir-3618 mmu-mir-7078 mmu-mir-877 mmu-mir-1981 mmu-mir-191 mmu-mir-3535 mmu-mir-7084 mmu-mir-7648 mmu-mir-7647 mmu-mir-3104 mmu-mir-30c-1 mmu-mir-6899
mmu-mir-186 mmu-mir-7026 mmu-mir-7015 mmu-mir-5116 mmu-mir-491 mmu-let-7a-1 mmu-mir-8112 mmu-mir-1893 mmu-mir-6391 mmu-mir-362 mmu-mir-7064 mmu-mir-7034 mmu-mir-7081 mmu-mir-706 mmu-mir-183 mmu-mir-6968 mmu-mir-6908 mmu-mir-5124a mmu-mir-7068 mmu-mir-3062 mmu-mir-8104 mmu-mir-1958 mmu-mir-7238 mmu-mir-7028 mmu-mir-7655
mmu-mir-6541 mmu-mir-6352 mmu-mir-7090 mmu-mir-7054 mmu-mir-3069 mmu-mir-3108 mmu-mir-3094 mmu-mir-7063 mmu-mir-1938 mmu-mir-339 mmu-mir-30e mmu-mir-8106 mmu-mir-29b-2 mmu-mir-7001 mmu-mir-9769 mmu-mir-218-1 mmu-mir-7661 mmu-mir-7046 mmu-mir-7212 mmu-mir-8098 mmu-mir-574 mmu-mir-7083 mmu-mir-6946 mmu-mir-6910 mmu-mir-704
mmu-mir-8118 mmu-mir-5101 mmu-mir-7017 mmu-mir-3097 mmu-mir-1950 mmu-mir-6992 mmu-mir-7652 mmu-mir-1956 mmu-mir-185 mmu-mir-687 mmu-mir-3058 mmu-mir-5107 mmu-mir-7002 mmu-mir-1930 mmu-mir-7236 mmu-mir-6907 mmu-mir-151 mmu-mir-3474 mmu-mir-320 mmu-mir-744 mmu-mir-5113 mmu-mir-7079 mmu-mir-6979 mmu-mir-1982 mmu-mir-7021
mmu-mir-7065 mmu-mir-375 mmu-mir-7670 mmu-mir-7020 mmu-mir-5106 mmu-mir-7578 mmu-mir-6921 mmu-mir-7052 mmu-mir-33 mmu-mir-3569 mmu-mir-707 mmu-mir-6945 mmu-mir-5125 mmu-mir-3084-2 mmu-mir-5134 mmu-mir-7651 mmu-mir-7042 mmu-mir-7654 mmu-mir-6901 mmu-mir-7a-1 mmu-mir-200b mmu-mir-6997 mmu-mir-5121 mmu-mir-30a mmu-mir-3473d
mmu-mir-1839 mmu-mir-98 mmu-mir-1931 mmu-mir-423 mmu-mir-1306 mmu-mir-3084-1 mmu-mir-7077 mmu-mir-1957a mmu-mir-5104 mmu-mir-30c-2 mmu-mir-7051 mmu-mir-5100 mmu-mir-6940 mmu-mir-3087 mmu-mir-3101 mmu-mir-532 mmu-mir-210 mmu-mir-6931 mmu-mir-6937 mmu-mir-7061 mmu-mir-301b mmu-mir-3960 mmu-mir-6962 mmu-mir-3473f mmu-mir-6965
mmu-mir-6990 mmu-mir-6951 mmu-mir-693 mmu-mir-3091 mmu-mir-7009 mmu-mir-3098 mmu-mir-1190 mmu-mir-7665 mmu-mir-677 mmu-mir-6904 mmu-mir-6897 mmu-mir-7663 mmu-mir-101b mmu-mir-7033 mmu-mir-7677 mmu-mir-7036b mmu-mir-128-1 mmu-mir-29c mmu-mir-7027 mmu-mir-7049 mmu-mir-1249 mmu-mir-6986 mmu-mir-7219 mmu-mir-6994 mmu-mir-709
mmu-mir-6539 mmu-mir-331 mmu-mir-3068 mmu-mir-500 mmu-mir-30d mmu-mir-8114 mmu-mir-6909 mmu-mir-3473g mmu-mir-7071 mmu-mir-3112 mmu-mir-6943 mmu-mir-2861 mmu-mir-6916
